Organism: Homo sapiens
Source: Probes & Drugs

Targets (4):
- SLC6A4 (solute carrier family 6 member 4): biochemical pActivity 8.15
- KCNH2 (potassium voltage-gated channel subfamily H member 2): cellular pActivity 4.96
- SLC6A3 (solute carrier family 6 member 3): biochemical pActivity 7.8
- SLC6A2 (solute carrier family 6 member 2): biochemical pActivity 8.52

Compound: PD181007
